Organism: Homo sapiens
Source: KEA3, HIPPIE library
Content: binding partners from HIPPIE

Interacting proteins (23):
PLK1 ITSN1 MYO6 PXN RAC1 CDC42 STK4 SNRNP27 ARHGEF6 GIT2 MAPK14 SYN1 NCK1 GIT1 MYLK NEDD8 HNRNPL ABCE1 RAF1 CDKN1A ARHGEF7 SNCA PAK3

Kinase: PAK3 (p21 (RAC1) activated kinase 3)
